GO term: glutamate-cysteine ligase complex
Species: Macaca mulatta
Database: Gene Ontology annotations
Description: An enzyme complex that catalyzes the ligation of L-glutamate to L-cysteine, forming gamma-L-glutamyl-L-cysteine.
Identifier: GO:0017109
Synonyms: gamma-glutamylcysteine synthetase complex
Parent terms: is a catalytic complex; part of cytoplasm
Aspect: cellular component
Evidence codes: IBA biological aspect of ancestor; IEA electronic annotation

Genes annotated directly (2):
- GCLM (glutamate-cysteine ligase modifier subunit): part of, IBA; IEA
- GCLC (glutamate-cysteine ligase catalytic subunit): part of, IBA; IEA
